Organism: Homo sapiens
Source: miEAA, NPInter mature

microRNAs (9):
hsa-miR-29b-2-5p, hsa-miR-29a-3p, hsa-miR-412-3p, hsa-miR-1290, hsa-miR-28-3p, hsa-miR-369-3p, hsa-miR-655-3p, hsa-miR-29c-3p, hsa-miR-708-3p

microRNA set: SHROOM2
